Organism: Rattus norvegicus
Source: miEAA, KEGG mature

microRNAs (1):
- rno-miR-181a-5p

microRNA set: Circadian rhythm
